Term: scalp
Species: Homo sapiens
Database: TISSUES (Jensen lab), knowledge channel; confidence from 1 to 5
Description: The part of the integument of the human head usually covered with hair in both sexes or the part of an animal (as a wolf or fox) corresponding to the human scalp.
Identifier: BTO:0001809
Parent terms: part of head; part of skin
Aspect: BrendaTissueOBO

Genes annotated directly: confidence 4, UniProtKB-RC (58):
KRT33A, KRT35, KRT38, KRT39, KRT40, KRT71, KRT73, KRT74, KRT80, KRT81, KRT83, KRT84, KRTAP1-1, KRTAP1-3, KRTAP1-5, KRTAP10-1, KRTAP10-10, KRTAP10-2, KRTAP10-3, KRTAP10-5, KRTAP10-7, KRTAP10-9, KRTAP11-1, KRTAP12-1, KRTAP12-2,
KRTAP13-1, KRTAP17-1, KRTAP19-1, KRTAP2-1, KRTAP2-2, KRTAP2-3, KRTAP2-4, KRTAP24-1, KRTAP26-1, KRTAP3-1, KRTAP3-2, KRTAP3-3, KRTAP4-1, KRTAP4-11, KRTAP4-12, KRTAP4-2, KRTAP4-3, KRTAP4-4, KRTAP4-5, KRTAP4-6, KRTAP4-7, KRTAP4-8, KRTAP4-9, KRTAP5-2, KRTAP5-3,
KRTAP5-5, KRTAP5-7, KRTAP8-1, KRTAP9-2, KRTAP9-3, KRTAP9-4, KRTAP9-8, KRTAP9-9
